Organism: Saccharomyces cerevisiae
Source: TFLink, small- and large-scale evidence

Targets (257):
AAH1, AAP1, ABP140, ACH1, AGX1, AIM17, AIM41, AIM6, APE1, AQR1, ARC18, ARG1, ASG7, ATC1, ATG13, ATG22, ATG8, ATP19, ATP20, ATP8, ATX1, AVT4, BAS1, BDH1, BLM10,
BLS1, BMT2, BNA1, BRE5, BUB2, BUD23, CAJ1, CAK1, CDC13, CDC36, CEP3, CHZ1, CIC1, CIN8, CIT2, CMS1, COA4, COS1, COS2, COS3, COS4, COS5, COS9, COX17, COX5B,
COX7, CPA1, CRP1, CTK3, CUS1, CYC3, DBP6, DCP2, DCS2, DHR2, DIM1, DIT1, DOG2, DPH2, DYN2, EAF7, EFM6, EMG1, ENB1, ENP1, ESF1, FAR3, FDC1, FKS1, FTR1,
FYV6, FZF1, GAB1, GEX2, GIP2, GLC3, GLG1, GPA2, GPP1, GSY1, HEM1, HIT1, HMLALPHA2, HMRA2, HNT1, HOM3, HOR7, HOT13, HPT1, HSC82, HSP10, HSP12, HSP32, HSP33, HSP82,
ICL1, INO1, ITC1, JJJ3, KEL1, KEX1, KIN82, KRE5, LEU1, LEU9, LOC1, LSM3, LYS5, MAG1, MAK11, MATALPHA2, MBP1, MCM10, MDG1, MDM38, MED11, MED6, MET14, MFA1, MHT1,
MOT2, MRC1, MRD1, MRL1, MRP10, MRPL33, MRPS16, MSR1, NCB2, NEW1, NGG1, NHA1, NIP7, NOC4, NRG2, NUT2, OAC1, OLA1, OM45, OPT1, OPT2, ORC6, PBI2, PCD1, PDC6,
PET117, PEX21, PEX30, PEX7, PFK26, PGM2, PGS1, PHB2, PHO89, PIC2, PMD1, PMP2, PSP2, PTR2, PUS9, QCR7, RAD10, RAD55, RCL1, REA1, RFU1, RGI2, RIF2, RIM4, RLP7,
RNH203, ROM1, RPA12, RPA135, RPA190, RPC31, RPL29, RPL31B, RPL36B, RPL39, RPO31, RPS30A, RPS30B, RRP14, RRP40, RRP46, RRT5, RSA4, RSB1, RSM19, RTK1, RTP1, SAF1, SCM4, SDS3,
SEC9, SEM1, SHR5, SIT1, SIW14, SMI1, SMX2, SMX3, SNQ2, SOD1, SOM1, SOR2, SPO16, SPO77, SPS22, SRM1, SRP21, SSA1, SSA2, SSA4, SSE1, STE18, STF2, SUC2, SUL1,
SUN4, TAT1, TDA9, TEA1, TFS1, TIR4, TMA10, TMA17, TOP1, TPO4, TPS2, TRA1, TRM2, TRM3, TRS31, TSR1, UBC8, UBP14, URA3, USV1, UTP10, VEL1, VID28, VMA10, VTS1,
YDJ1, YGK3, YHB1, YSR3, YTM1, YTP1, ZPR1

Transcription factor: RSC30 (Rsc30p)
